bone remodeling
Bos taurus, Gene Ontology annotations

The continuous turnover of bone matrix and mineral that involves first, an increase in resorption (osteoclastic activity) and later, reactive bone formation (osteoblastic activity). The process of bone remodeling takes place in the adult skeleton at discrete foci. The process ensures the mechanical integrity of the skeleton throughout life and plays an important role in calcium homeostasis. An imbalance in the regulation of bone resorption and bone formation results in many of the metabolic bone diseases, such as osteoporosis.

Identifier: GO:0046849
Synonyms: bone remodelling
Parent terms: is a tissue remodeling
Child terms with annotated genes: ossification involved in bone remodeling (1); bone resorption (8)
Aspect: biological process
Evidence codes: IEA electronic annotation; ISS sequence or structural similarity

Genes annotated directly (2):
- GJA1 (gap junction protein alpha 1): involved in, ISS; IEA
- LGR4 (leucine rich repeat containing G protein-coupled receptor 4): involved in, ISS; IEA

Genes annotated directly: involved in, IEA (6):
TRAF6, SPP2, NOTCH2, FAM174C, HTR1B, P3H4

Further genes annotated to more specific terms (8):
A0AAA9SGM6, ACP5, GPR55, IL7, PTK2B, PTN, SRC, TPP1
